# AKAP8L (A-kinase anchoring protein 8 like)

Organism: Homo sapiens
Source: ChEA3 tissue library, osteoblast
Content: genes co-expressed with the factor in samples of this tissue

Co-expressed genes (300):
FBXO44, ZNF444, TMUB2, ZFTRAF1, ANKRD13D, ZNF76, MIB2, ABCD4, GATD1, CDK10, EPS8L2, WDR59, ZNF316, PCED1A, PGS1, SNRNP70, HDAC10, APBA3, SH3GLB2, ING5, PIDD1, SLC25A34, WASH6P, STAG3L3, NADSYN1,
L3MBTL1, ATG16L2, WBP1, FCSK, DPH7, CLASRP, PHF1, GALT, SMPD3, ATG4B, SH2B1, SHFL, NEIL1, TSC2, NSUN5P2, GGA1, TCEA2, ABHD17A, RP11-574K11.31, CHKB, INO80B, UBA7, SMARCC2, QTRT1, CCS,
KMT5C, UNC13D, TEPSIN, IKBKB, TRMT2A, TJAP1, MRNIP, PNPLA2, SCNN1D, ARHGEF25, FAM229A, CDK5RAP3, DMWD, ABTB1, KLC4, PRKRIP1, PRICKLE4, DPH1, TRPV1, AP1G2, SYNGAP1, POLL, PRRT3, SGSM3, TOP3B,
ACBD4, BBC3, RECQL5, PBX2, RCCD1, DNASE1, CALCOCO1, MST1, TUBGCP6, SAFB2, CCDC24, TEN1-CDK3, PHLDB3, TP53I13, C3orf62, ARRDC1, PI4KAP2, TMEM198B, DYRK1B, PLIN4, ECHDC2, SLC26A10P, LCAT, LMBR1L, CEL,
ELMOD3, MAP3K12, YJU2B, GSDMB, TMEM259, YJEFN3, D2HGDH, ABHD8, SRSF5, MAMDC4, PIGQ, CTC-260F20.3, NSUN5P1, DTX3, FAM193B, LPAR2, SHROOM1, U2AF1L4, PLA2G6, NISCH, XPC, EXD3, CDAN1, BTN3A1, GRIPAP1,
LPIN3, PARP10, PABPN1, JMJD7-PLA2G4B, CYBC1, ZBTB48, NPEPL1, KIFC2, SLC26A11, HEXD, MICALL2, SELENOO, DMAP1, TNFRSF14, KAT2A, CTC-479C5.12, PDK2, RNF44, ISCU, BCL2L1, CLK3, TRIM22, LMNTD2, MAN2C1, DHX58,
IP6K2, FAM131A, CCDC9B, CFLAR, AC234582.1, CCDC159, GIGYF1, PDCD7, TRIM38, BTN3A2, SCRN2, MAP4K2, SPSB3, TYSND1, GPR108, STAG3L5P, ZNF580, THTPA, PYROXD2, PARP9, MROH6, SPG7, CPT1B, POLR3E, RHOF,
WASH7P, AP000347.2, WDR73, PCSK4, SGSM2, TAF1C, YPEL3, ENGASE, OBSL1, PSORS1C1, HEMK1, CCDC78, INTS11, CAPN10, RP11-958N24.1, UNC119, AGAP4, IRF2BPL, CYTH2, FADS3, MTA1, MST1P2, NEURL4, DLG4, USP21,
FBXL8, CRTC1, RP11-100G15.7, PLCD3, RGL3, NATD1, DNHD1, PLEKHH3, NICN1, TBC1D3L, GBA2, VARS2, RING1, GABARAPL1, P4HTM, SCARF1, STK11, CBLN3, CPT1C, BTBD19, CHKB-CPT1B, SMTNL1, FOXO4, ZNRF2P1, ARMH1,
ALKBH6, CAPN3, DNASE1L2, EME2, GGA3, CCDC142, EGFL8, ADHFE1, ZNF692, CROCC, WHAMM, PILRB, RP11-5A19.5, BAZ2A, MOV10, UBAP1L, DXO, HSBP1L1, BICRA, FBF1, TRABD, PHYKPL, PLA2G4B, SCRIB, LUC7L,
BTN3A3, ACIN1, E4F1, ARID3A, GTF2IP12, HOOK2, CORO6, CASP1, CTD-2021A8.2, TMEM63A, RABL2A, DMPK, STAT2, CROCCP3, DUS1L, APOL3, NLGN2, AVIL, APOBEC3D, PPP1R16A, TYMP, WASH2P, GDPD3, JAK3, LENG8,
FBXL19, TRIM56, RBCK1, PROM2, SERPINB9, UBXN11, PLXNB2, HDAC6, PPOX, CTU1, REC8, GTF2IP20, UCN, SLC22A17, ZGPAT, HAGHL, ANKZF1, ZNF219, LDB1, CCR10, BDH2, PLEKHM1P1, ZNF276, SLC26A6, CC2D1A
